tetrahydrofolate salvage from 5,10-methenyltetrahydrofolate
Homo sapiens, HumanCyc, ConsensusPathDB

Genes (3):
- GART (phosphoribosylglycinamide formyltransferase, phosphoribosylglycinamide synthetase, phosphoribosylaminoimidazole synthetase)
- MTHFD1 (methylenetetrahydrofolate dehydrogenase, cyclohydrolase and formyltetrahydrofolate synthetase 1)
- MTHFD2 (methylenetetrahydrofolate dehydrogenase (NADP+ dependent) 2, methenyltetrahydrofolate cyclohydrolase)
